GO term: cyclin-dependent protein serine/threonine kinase inhibitor activity
Species: Arabidopsis thaliana
Database: Gene Ontology annotations
Description: Binds to and stops, prevents or reduces the activity of a cyclin-dependent protein serine/threonine kinase.
Identifier: GO:0004861
Synonyms: cyclin dependent protein kinase inhibitor activity
Parent terms: is a cyclin-dependent protein serine/threonine kinase regulator activity; is a protein serine/threonine kinase inhibitor activity
Aspect: molecular function
Evidence codes: IBA biological aspect of ancestor; IDA direct assay; IEA electronic annotation; IGI genetic interaction; IMP mutant phenotype; ISS sequence or structural similarity; NAS non-traceable author statement; TAS traceable author statement

Genes annotated directly (8):
- ICK5 (Cyclin-dependent kinase inhibitor family protein): enables, IDA PMID:16376885; IGI with ICK1, AT2G32710, KRP2, ICK6 PMID:23647236; IEA; IBA
- KRP2 (KIP-related protein 2): enables, IDA PMID:16376885; IGI with ICK1 PMID:23647236; IEA; IBA
- KRP6 (KIP-related protein 6): enables, IDA PMID:16376885; IEA; IBA
- ICK1 (Cyclin-dependent kinase inhibitor family protein): enables, IDA PMID:16376885; IMP PMID:23647236; IDA PMID:9087400; IEA; 2 more
- SIM (cyclin-dependent protein kinase inhibitor): enables, NAS PMID:17098811
- AT2G32710 (Cyclin-dependent kinase inhibitor family protein): enables, TAS PMID:15037450; IDA PMID:16376885; IGI with ICK6 PMID:23647236; IEA; 1 more
- ICK3 (Cyclin-dependent kinase inhibitor family protein): enables, IDA PMID:16376885; IEA; IBA
- ICK6 (inhibitor/interactor with cyclin-dependent kinase): enables, IDA PMID:16376885; IGI with AT2G32710 PMID:23647236; IEA; IBA
